# Central carbon metabolism in cancer

Organism: Rattus norvegicus
Source: miEAA, KEGG mature

microRNAs (27):
- rno-let-7a-5p
- rno-miR-1-3p
- rno-miR-132-3p
- rno-miR-144-3p
- rno-miR-181a-5p
- rno-miR-18a-5p
- rno-miR-193b-3p
- rno-miR-206-3p
- rno-miR-21-3p
- rno-miR-21-5p
- rno-miR-212-3p
- rno-miR-214-3p
- rno-miR-216a-5p
- rno-miR-26a-5p
- rno-miR-26b-5p
- rno-miR-290
- rno-miR-30a-5p
- rno-miR-30b-5p
- rno-miR-30c-1-3p
- rno-miR-30c-5p
- rno-miR-34a-3p
- rno-miR-34a-5p
- rno-miR-351-5p
- rno-miR-375-3p
- rno-miR-378a-3p
- rno-miR-384-5p
- rno-miR-433-3p
